DIP2B
Homo sapiens, Harmonizome dataset Pathway Commons Protein-Protein Interactions

DIP2 disco-interacting protein 2 homolog B (Drosophila). This gene encodes a member of the disco-interacting protein homolog 2 protein family. The encoded protein contains a binding site for the transcriptional regulator DNA methyltransferase 1 associated protein 1 as well as AMP-binding sites. The presence of these sites suggests that the encoded protein may participate in DNA methylation. This gene is located near a folate-sensitive fragile site, and CGG-repeat expansion in the promoter of this gene which affects transcription has been detected in individuals containing this fragile site on chromosome 12. [provided by RefSeq, Aug 2011] (NCBI Entrez Gene Database, 57609)

Link: http://www.ncbi.nlm.nih.gov/gene/57609
Set type: interacting protein
Association: protein-protein associations from low-throughput or high-throughput protein-protein interaction data
Measurement: association by data aggregation

Genes (373):
ANXA1, H3-3A, DYNLRB1, CRNN, MED12L, SYNE1, UBA1, PALD1, QPCTL, PKM, SMYD4, DPM1, BAHCC1, FOSL2, KEAP1, USP10, TRAK1, CNOT11, MUC3A, DDX51, TNFRSF18, TNPO1, ALPK3, FN1, TMLHE,
TMEM160, FERMT3, TRMT61B, PPIP5K2, WDFY3, MICU2, RBFOX2, AGPAT1, RPS2, MAP3K1, NOMO2, NPTX2, ACACA, TUBB3, OTUD4, ELAVL1, SERPINH1, CYP2U1, KCNG3, PLEC, CEP55, NAV3, LOX, GFPT1, PPP2R3B,
MAGEB10, ABRA, ADNP, PARS2, OBSCN, ZBTB18, BLOC1S5, CDV3, PGD, GABRR1, TRPM1, ELFN1, RUNX1, RPS16, NRDC, CBFB, HADHA, HOXA10, PSMA3, ZNF740, NEFM, MAP7D1, SNX19, ETV6, TUFM,
PADI2, PREX2, RPP30, RALGAPA1, KLF10, ABCA9, MIDEAS, RRM1, BRWD1, CHAF1B, LGALS1, SHANK2, CYBA, POLG, H2AC4, GTF3C1, ARID4B, SNRPD2, CALCOCO2, LLGL1, AHNAK2, FAF2, CLPB, PSMC1, SUMO2,
CDK5RAP2, PRG4, NCOR1, MAP1A, PDHA2, NPC1L1, SLC25A10, MRPL38, TNR, NSUN4, LGALS7B, TCEAL2, MIB1, ASPH, GPR158, FANCM, EXOSC1, HSD17B4, RPL26L1, TNS2, BUB1, NIPSNAP2, PML, EPC1, FRMPD4,
NDUFS2, GLG1, TMX1, ABCB1, CCM2L, ZNF541, PRKCI, INA, NIPSNAP1, HNRNPC, HADHB, SBNO2, SETX, PLOD2, KANK2, MAGI1, ETV3, DDX24, CHEK1, EMILIN3, MATN4, PLEKHH1, MRTFA, MYO1D, OSBPL8,
CDC37, AGK, RBM39, SMTN, KMT2A, RAD50, PITX2, H1-1, SNRPF, IL16, BICRA, UBTF, CEP78, NCOR2, SUCLG2, MFHAS1, PLA2G4A, ACACB, CPSF2, DENND3, COX11, HIRA, PPA2, CSF1, HLA-H,
DYNC1LI1, CTBP1, ZNF703, MICU1, ERP44, RAG1, RRP1B, TRRAP, PDS5B, FASTKD1, EPDR1, SHE, ABHD10, KIAA0319, RFX7, ADAMTS20, POP4, ZFHX3, LBX2, PRKAR1B, RIMS2, RUNX2, NAIP, TENM2, RAB11FIP5,
KIF12, ITGAL, CDC42EP1, YAF2, MAP3K7, DNAH8, CENPV, MRPS9, TPP1, RBM10, FRMD6, SQSTM1, BRD10, DACT1, PFDN2, RAD54L2, USP36, RBFA, ZC3H7B, GSK3B, SDF4, ATP6V1D, MTRF1, ST6GALNAC6, HOXB5,
SMC6, CACNA1G, NPR1, NBR1, PDLIM4, SUCLG1, ATP5F1C, MRGBP, CTR9, EP400, HCFC2, NDUFA5, TRAP1, ATP5PO, MYO18A, XYLT1, DENND6B, TUBB6, CNTN5, AHNAK, TMEM131L, HSPB1, CROCC, PTBP1, BPTF,
JUN, ZC3H18, ZBTB40, UBC, FAM117B, GTF3C4, FLNA, OPHN1, IL1B, NUP98, TRABD2A, GTF3C3, ANLN, LUZP1, MUC5AC, EPPK1, ZNF586, MAX, KIF20B, NFIL3, PHF20, SEC11C, CDC26, SARS2, IGF2BP2,
RPS21, AP4B1, TPH1, C4A, DDX47, DUSP15, MAP3K5, TEX2, CLEC11A, CLSTN1, ARG1, FOXC2, PRR11, VIM, LCN12, SH3RF1, TUBA4A, SQOR, INSM1, IMMT, CSMD2, RAD21, GPC4, XKRX, TMPRSS11A,
EHHADH, ZNF354B, TBL2, SMARCA5, DHX58, PHF6, ATM, TDG, H2AZ1, MCF2L2, PSMD2, TAF2, CEP170, HK1, MAST4, KRT4, KALRN, FZD10, LIMS1, GEMIN5, PCBP2, CALD1, MARK2, SDHA, ERBIN,
KRT73, DIRAS2, TXN, AIFM2, RPS27L, WIPF1, CTNND1, ABCA1, LRP1B, SACS, TWNK, H2BC14, SIPA1L3, SPATA31H1, MRPL14, POLR3A, SAMD9L, UQCRFS1, CAVIN3, ZZEF1, MCTP2, HACD3, MCM4, SGO2, CFAP91,
ACTC1, ARID5B, RPRD2, ENPP1, CNOT4, USP48, STK3, CDC45, FZR1, MYC, AJAP1, CKAP4, YME1L1, LAGE3, ZNF106, CFL1, ARFGAP1, DNAJB12, UBA52, SAV1, PRRC2A, STK4, KARS1
